Set: Anodontia
Species: Homo sapiens
Database: Enrichr library Rare Diseases GeneRIF Gene Lists
Set type: genes associated with a disease
Resource: https://www.ncbi.nlm.nih.gov/gene/about-generif

Genes (53):
ANOS1, ANTXR1, AXIN2, BCOR, BMP2, BMP4, CHD7, DKK1, DLX1, DSP, EDA, EDAR, EDARADD, EVC2, FGF10, FGF3, FGF8, FGFR1, FGFR2, GJB2, GLI3, GREM2, IRF6, KREMEN1, LGR5,
LRP6, LTBP3, MIR4639, MMP1, MMP13, MMP20, MMP9, MSX1, NSD1, PAX9, PITX2, RECQL4, RUNX2, SATB2, SLC13A5, SMOC2, SPRY2, SPRY4, TBX22, TGFA, TGFB1, TGFB3, TIMP2, TNF, TP63,
TSPEAR, WNT10A, WNT10B
